Organism: Mus musculus
Source: Rat Genome Database disease ontology annotations
Evidence codes: IAGP association of genotype and phenotype; ISO sequence orthology

Genes annotated directly (4):
- Hoga1 (4-hydroxy-2-oxoglutarate aldolase 1): IAGP from MouseDO
- Mocos (molybdenum cofactor sulfurase): ISO from ClinVar PMID:25741868
- Agxt (alanine-glyoxylate aminotransferase): ISO from ClinVar PMID:10541294
- Grhpr (glyoxylate reductase/hydroxypyruvate reductase): ISO PMID:10484776

Further genes annotated to more specific terms (1):
Gpt

Disease: primary hyperoxaluria
A carbohydrate metabolic disorder characterized by impaired glyoxylate metabolism resulting in accumulation of oxalate throughout the body typically manifesting as kidney and bladder stones.
Identifier: DOID:2977
Synonyms: primary hyperoxalurias; primary oxalosis; primary oxaluria; primary oxalurias
Parent terms: is a carbohydrate metabolic disorder; is a Hyperoxaluria
Child terms with annotated genes: primary hyperoxaluria type 1 (2); primary hyperoxaluria type 2 (1); primary hyperoxaluria type 3 (1)
